Abnormal metacarpal morphology
Homo sapiens, Human Phenotype Ontology gene annotations

Any abnormal shape or structure of the metacarpal bones.

Identifier: HP:0005916
Synonyms: Abnormal shape of long bones of hand; Abnormal shape of metacarpal bones
Parent terms: is a Abnormal hand morphology; is a Abnormal upper limb bone morphology
Child terms with annotated genes: Broad metacarpals (19); Metacarpal osteolysis (2); Abnormal metacarpal epiphysis morphology (21); Aplasia/Hypoplasia involving the metacarpal bones (152); Supernumerary metacarpal bones (4); Widened metacarpal shaft (1); Y-shaped metacarpals (15); Distal widening of metacarpals (1); Metacarpal periosteal thickening (1); Thin metacarpal cortices (2); Proximal tapering of metacarpals (3); Irregular metacarpals (1); Metacarpal diaphyseal endosteal sclerosis (1); Expanded metacarpals with widened medullary cavities (1); Slender metacarpals (4); Metacarpal synostosis (16); Abnormal 1st metacarpal morphology (44); Abnormal 2nd metacarpal morphology (6); Abnormal 3rd metacarpal morphology (5); Abnormal 4th metacarpal morphology (24); Abnormal 5th metacarpal morphology (22); Long metacarpals (2); Flattened metacarpal heads (1); Abnormal metacarpophalangeal joint morphology (24)

Genes with this phenotype in their diseases (36):
- AKT1 (AKT serine/threonine kinase 1): Proteus syndrome (ORPHA:744, occasional)
- APC (APC regulator of Wnt signaling pathway): Cenani-Lenz syndrome (ORPHA:3258, very frequent)
- ARHGAP31 (Rho GTPase activating protein 31): Adams-Oliver syndrome (ORPHA:974, frequent)
- CLCN7 (Cl-/H+ antiporter 7): Albers-Schönberg osteopetrosis (ORPHA:53, very frequent)
- COL11A2 (collagen type XI alpha 2 chain): Autosomal dominant otospondylomegaepiphyseal dysplasia (ORPHA:166100, occasional)
- COL2A1 (collagen type II alpha 1 chain): Autosomal dominant otospondylomegaepiphyseal dysplasia (ORPHA:166100, occasional)
- DHCR7 (7-dehydrocholesterol reductase): Smith-Lemli-Opitz syndrome (ORPHA:818, frequent)
- DLL4 (delta like canonical Notch ligand 4): Adams-Oliver syndrome (ORPHA:974, frequent)
- DOCK6 (dedicator of cytokinesis 6): Adams-Oliver syndrome (ORPHA:974, frequent)
- EOGT (EGF domain specific O-linked N-acetylglucosamine transferase): Adams-Oliver syndrome (ORPHA:974, frequent)
- ESCO2 (establishment of sister chromatid cohesion N-acetyltransferase 2): Juberg-Hayward syndrome (ORPHA:2319, frequent); Roberts-SC phocomelia syndrome (OMIM:268300)
- FGFR3 (fibroblast growth factor receptor 3): Crouzon syndrome-acanthosis nigricans syndrome (ORPHA:93262, frequent)
- FLNA (filamin A): Otopalatodigital syndrome type 1 (ORPHA:90650, frequent); Otopalatodigital syndrome type 2 (ORPHA:90652, frequent)
- FLNB (filamin B): Boomerang dysplasia (ORPHA:1263, frequent)
- GDF5 (growth differentiation factor 5): Proximal symphalangism (ORPHA:3250, frequent)
- LMBR1 (limb development membrane protein 1): Laurin-Sandrow syndrome (ORPHA:2378, very frequent)
- LRP4 (LDL receptor related protein 4): Cenani-Lenz syndrome (ORPHA:3258, very frequent)
- MKKS (MKKS centrosomal shuttling protein): McKusick-Kaufman syndrome (ORPHA:2473, occasional)
- NOG (noggin): Proximal symphalangism (ORPHA:3250, frequent)
- NOTCH1 (notch receptor 1): Adams-Oliver syndrome (ORPHA:974, frequent)
- PDE4D (phosphodiesterase 4D): Acrodysostosis (ORPHA:950, very frequent)
- PRKAR1A (protein kinase cAMP-dependent type I regulatory subunit alpha): Acrodysostosis (ORPHA:950, very frequent)
- PTDSS1 (phosphatidylserine synthase 1): Lenz-Majewski hyperostotic dysplasia (ORPHA:2658, frequent)
- RBPJ (recombination signal binding protein for immunoglobulin kappa J region): Adams-Oliver syndrome (ORPHA:974, frequent)
- RECQL4 (RecQ like helicase 4): Baller-Gerold syndrome (ORPHA:1225, frequent)
- RNU4ATAC (RNA, U4atac small nuclear): Microcephalic osteodysplastic primordial dwarfism types I and III (ORPHA:2636, very frequent)
- RUNX2 (RUNX family transcription factor 2): Cleidocranial dysplasia (ORPHA:1452, frequent)
- SH3PXD2B (SH3 and PX domains 2B): Frank-Ter Haar syndrome (ORPHA:137834, frequent)
- SHOX (SHOX homeobox): Leri-Weill dyschondrosteosis (OMIM:127300)
- SIL1 (SIL1 nucleotide exchange factor): Marinesco-Sjögren syndrome (ORPHA:559, frequent)
- SLC25A24 (solute carrier family 25 member 24): Gorlin-Chaudhry-Moss syndrome (ORPHA:2095, very frequent)
- SLC26A2 (solute carrier family 26 member 2): Diastrophic dysplasia (ORPHA:628, very frequent)
- SMARCA2 (SWI/SNF related BAF chromatin remodeling complex subunit ATPase 2): Nicolaides-Baraitser syndrome (ORPHA:3051, very frequent)
- SMOC1 (SPARC related modular calcium binding 1): Microphthalmia with limb anomalies (ORPHA:1106, very frequent)
- TBX3 (T-box transcription factor 3): Ulnar-mammary syndrome (ORPHA:3138, occasional)
- TBX5 (T-box transcription factor 5): Holt-Oram syndrome (ORPHA:392, frequent)

Further genes annotated to more specific terms (200):
TOPORS, DCHS1, HDAC4, RSPRY1, SHH, LAMA5, INPPL1, GUSB, COMP, IL2RA, ERI1, FAT4, SF3B4, IFT80, IL2RB, PDE3A, ZIC1, FGFRL1, LONP1, SRY, SALL4, RNF13, FGF16, CTBP1, KCNJ2,
NPR3, BRD4, EXTL3, FBN1, TOP2B, CPLX1, GJB6, PTCH1, FBXL3, CD96, CSPP1, ADAMTSL2, PRKG2, GNAS, PCYT1A, NEK1, FAM149B1, SPARC, IFT27, PTBP1, BHLHA9, ROBO1, RAD21, DONSON, TRIO,
MATN3, TRPS1, TMEM231, COL9A3, PTH1R, CHST3, EXT1, ANAPC1, IHH, PTHLH, PIK3CD, ASXL1, RAB3GAP2, PDE6D, POC1A, HOXA13, RMP64, MEGF8, HDAC8, HFE, VAC14, BMP6, PCNT, COL9A2, IFT140,
NSD1, RIPK4, DDR2, XRCC2, IFIH1, MMP14, LRP5, KL, RAB23, FMR1, MMP2, NSDHL, SMC1A, SETBP1, TCF12, ARID2, FANCD2, CHSY1, STAT4, TGDS, PRMT7, NONO, P3H1, LEF1, REV3L,
COL3A1, TWIST1, OFD1, MAU2, FGFR1, B3GLCT, KIAA0586, NIPBL, KIAA0753, EIF4A3, DNA2, TCTN3, PTPN2, CWC27, MEG3, EXT2, TWIST2, CANT1, SALL1, LTBP3, ROR2, COL9A1, FGF9, NFIX, VPS13B,
BNIP1, PIGB, CLDN16, PEX7, CCN2, DYM, RAB33B, FERMT1, PIGS, GNAS-AS1, FZD2, SRCAP, BGN, SOX9, TOMM7, INTU, ASXL2, SMC3, HHAT, ANKRD55, TFE3, WHCR, RTL1, ACVR1, KIF22,
BMP2, SCARF2, LBR, NPR2, FANCI, IFT52, POR, DLK1, MYSM1, HOXD13, ADAMTS10, KNSTRN, XYLT1, LETM1, BMPR1B, PRG4, PTPN22, SLC39A13, TP63, SVBP, PQBP1, NSD2, B3GALT6, PLXND1, TRIP11,
MYL11, RPS6KA3, STX16, MAP3K7, FIG4, TMEM216, COG4, VPS35L, DNMT3A, B3GAT3, GPX4, KIF7, CPLANE1, PHYH, CD247, GALNS, MAFB, RMRP, BPNT2, WNT7A, PORCN, NHS, GLI3, GLB1, PPOX
